Set: cellular response to monoamine stimulus
Species: Homo sapiens
Database: Harmonizome dataset GO Biological Process Annotations 2025
Description: Any process that results in a change in state or activity of a cell (in terms of movement, secretion, enzyme production, gene expression, etc.) as a result of a monoamine stimulus. A monoamine is any of a group of molecular messengers that contain one amino group that is connected to an aromatic ring by ethylene group (-CH2-CH2-). Monoamines are derived from the aromatic amino acids phenylalanine, tyrosine, histidine and tryptophan. (Gene Ontology, GO_0071868)
Link: http://amigo.geneontology.org/amigo/term/GO:0071868
Set type: biological process
Association: gene-biological process associations from curated gene annotations
Measurement: association by literature curation

Genes (8):
- GNG2 (G protein subunit gamma 2)
- DRD1 (dopamine receptor D1)
- ADCY6 (adenylate cyclase 6)
- NR4A3 (nuclear receptor subfamily 4 group A member 3)
- GNAS (GNAS complex locus)
- TGM2 (transglutaminase 2)
- GNB1 (G protein subunit beta 1)
- DRD5 (dopamine receptor D5)
